sexual dysfunction
Rattus norvegicus, Rat Genome Database disease ontology annotations

A male reproductive system disease that is characterized by disturbances in sexual desire or performance.

Identifier: DOID:1876
Synonyms: Physiological Sexual Disorder; physiological sexual disorders; physiological sexual dysfunction; physiological sexual dysfunctions; sex disorders
Parent terms: is a male reproductive system disease
Child terms with annotated genes: premature ejaculation (2); impotence (46)
Evidence codes: ISO sequence orthology

Genes annotated directly (5):
- Ddo (D-aspartate oxidase): ISO from CTD PMID:16525061
- Ptger1 (prostaglandin E receptor 1): ISO from CTD PMID:18726914
- Ptger2 (prostaglandin E receptor 2): ISO from CTD PMID:18726914
- Ptger4 (prostaglandin E receptor 4): ISO from CTD PMID:18726914
- Prl (prolactin): ISO from CTD PMID:10084644

Further genes annotated to more specific terms (47):
Hdac4 Fgf2 Vip Kdr Grin3a Xrcc1 Bdnf Pde5a Tnf Apod Bad Angpt2 Tgfbr2 Edn1 Il6 Ednra Bcl2l1 Sirt1 Bcl2 Cnr1 Agt Nos2 P2ry1 Gja1 Casp3
Fabp4 Prkg1 Mcam Tph2 Akt1 Shbg P2ry2 Grk2 Nos3 Adamtsl2 Ager Bax Dynll1 Hdac3 Tgfb1 Igfbp3 Nos1 Ccnd2 Vegfa Cfl1 Thbd Ccnd1
